Organism: Mus musculus
Source: miEAA, GO Annotations indirect mature

microRNAs (18):
mmu-miR-1187 mmu-miR-196a-5p mmu-miR-196b-5p mmu-miR-23a-3p mmu-miR-324-3p mmu-miR-340-5p mmu-miR-382-5p mmu-miR-425-5p mmu-miR-466a-5p mmu-miR-466e-5p mmu-miR-466h-5p mmu-miR-466j mmu-miR-466m-5p mmu-miR-466n-5p mmu-miR-466p-5p mmu-miR-466q mmu-miR-669m-5p mmu-miR-9-5p

microRNA set: mammary gland morphogenesis (GO:0060443)
